Disease: dilated cardiomyopathy 1C
Species: Xenopus tropicalis
Database: Alliance of Genome Resources disease annotations
Description: A dilated cardiomyopathy that has material basis in mutation in the LDB3 gene on chromosome 10q23.2.
Identifier: DOID:0110423
Synonyms: CMD1C; CMDC1; dilated cardiomyopathy 1C with or without left ventricular noncompaction
Parent terms: is a autosomal dominant disease; is a dilated cardiomyopathy
Evidence codes: IEA electronic annotation

Associated genes (1):
- ldb3 (LIM domain binding 3): implicated via orthology, IEA based on LDB3 (Hsa), Ldb3 (Mmu)
